Set: cardiac hypertrophy
Species: Mus musculus (genes given as human orthologs)
Database: Harmonizome dataset MPO Gene-Phenotype Associations
Description: an increase in size of the cardiac tissue, not due to increased cell number (Experimental Factor Ontology, EFO_0002503)
Link: http://www.informatics.jax.org/searches/Phat.cgi?id=MP:0001625
Set type: phenotype
Association: gene-phenotype associations from phenotyping studies of knockout mice
Measurement: association by various assays depending on phenotype

Genes (142):
NFATC4, IER3, ATP2A2, MORF4L1, PLAU, RAF1, DNAH11, GUCY1A1, SMTN, TTN, TRIM54, PPARG, KCNQ1, MYBPC3, CACNA1C, VAV2, ABCA1, ITGB3, HSPB8, SLC22A5, ELN, BMP4, FBN1, RASSF1, CHRD,
SMARCAD1, INPP5F, HBEGF, ADM, GLA, SPTB, HDAC9, FKBP1B, DES, LOX, NOX4, VAV3, PNPLA2, TIMP3, PLA2G4A, THBS4, LEPR, SOD2, PHC1, MYH10, SLC6A4, PKD1, PTPN11, TRIM63, GAA,
RNLS, NFATC1, SLC25A4, GRK5, SLIT3, TCAP, SLC2A4, CORIN, HRAS, CASQ2, MTUS1, NPR1, MAPK3, CKMT2, CNOT3, NEK6, TRIM55, PFKM, LRP2, XIRP2, GJA1, ADIPOQ, BICRAL, EGFR, AIFM1,
LEP, NPPA, FABP3, MYOZ2, FOXJ1, KLF5, IRX4, CAV1, SIRT1, LAMA4, SIRT7, MYH6, APOE, CAV3, HMGA1, SPTA1, DNAAF4, ACAN, NCF1, TAL1, ANK1, VEGFB, PLAT, TP53, DNAH5,
PTGER1, INS, HDAC5, RYR2, FXYD1, AP2B1, MAPK7, NDST1, CSRP3, CD36, NTF3, SEMA3A, NOS1, ADAMTS6, CYBB, SOS1, FHL2, SLC8A1, TERC, HPRT1, HOXA1, MAPK1, KLF15, ESR2, ADORA2A,
XIRP1, HOPX, NOS3, COL1A1, CHGA, VIP, KLF3, MUS81, ROBO1, HEY2, VDR, SLC4A1, GUCY2C, PDGFA, SCNN1B, MYLK3, MB
